U6 snRNA 2'-O-ribose methyltransferase activity
Mus musculus, Gene Ontology annotations

Catalysis of the reaction: S-adenosyl-L-methionine + U6 snRNA = S-adenosyl-L-homocysteine + U6 containing a 3'-terminal 2'-O-methylnucleotide + H+.

Identifier: GO:0180021
Parent terms: is a small RNA 2'-O-ribose methyltransferase activity
Aspect: molecular function
Evidence codes: IEA electronic annotation

Genes annotated directly (1):
- Fbl (fibrillarin): enables, IEA
